# developmental and epileptic encephalopathy 110

Organism: Caenorhabditis elegans
Source: Alliance of Genome Resources disease annotations
Evidence codes: IEA electronic annotation

A developmental and epileptic encephalopathy characterized by profound global developmental delay and hypotonia apparent in infancy followed by onset of seizures in the first months or years of life that has material basis in homozygous or compound heterozygous mutation in the CACNA2D1 gene on chromosome 7q21.

Associated genes (1):
- unc-36 (Voltage-dependent calcium channel unc-36): implicated via orthology, IEA based on CACNA2D1 (Hsa)

Identifier: DOID:0070395
Synonyms: CACNA2D1-RELATED CONDITION; DEE110; early infantile epileptic encephalopathy 110
Parent terms: is a autosomal recessive disease; is a developmental and epileptic encephalopathy
